# bovine

Organism: Homo sapiens
Source: Harmonizome dataset Phosphosite Textmining Biological Term Annotations
Set type: biological term
Association: protein-biological term associations by occurrence of biological term in abstracts of publications describing phosphosite on protein
Measurement: association by text-mining

Genes (154):
ENPP3, PPP1R12A, INSR, CFL1, MBP, COX5A, TPPP, MYOD1, MAP4, VIM, CALD1, PPP1R2B, TUBB2B, CALM1, ASS1, GAP43, OCLN, RGS9, TNNI3, MAP2K2, RPS6, NEFL, CHGA, CNGA1, MAP2K1,
STATH, PRKACB, PDC, LIPE, MARCKS, MAPK3, COX7C, STK11, G6PD, TFPI, COX4I1, ANXA1, GHR, PLCG1, NDUFS4, FGF2, MSN, LPO, PDE6G, BCKDHA, NDUFA1, TUBB4A, PPP1CA, FGFBP1, NOS2,
CREB1, CSNK2B, PENK, GJA1, STAR, MYL12B, GNB1, GNAT1, KDR, RASA1, CD163L1, CLIC5, PDE5A, GRK1, TUBB, GJD2, LEPR, ETS2, NOS3, RPS6KA1, HMGN1, CSF1R, VTN, FLNA, WWOX,
PRL, SYN1, GOLGA2, PRKAA2, STMN1, ADAM12, MYL9, CACNA1C, RPE65, MMP14, FOXO1, CREM, VASP, IRS1, STXBP1, FDX1, ACACA, PPP1R1B, ESR1, DPM1, PIK3R1, TH, GP1BB, GATA4, MAPK1,
AKT1, PRKACA, CYCS, GRK5, PRSS1, TUBB3, CASR, GNG12, ARPP21, BAD, PDHA1, SNAP25, PTK2B, RPS6KB1, NOLC1, HSPB6, COX5B, GHRL, PITPNA, GSK3A, MAPT, PTK2, MAPK8, CAMK2A, MT-CO2,
KCNMA1, VDR, DUSP16, RHO, PAH, PTMA, NOX5, ALDOC, PRKAA1, GRK7, PFKFB2, TUBB4B, CSN2, H1-2, MAPK14, PLCB1, ANXA5, ARHGDIA, EEF2, GSK3B, PRKCZ, PDIA6, MGP, PPP1R2, SRC,
RB1, ABCA4, TP53, PAK1
